Compound: Tyr-D-Phe-Gly-Trp-Nle-Asp-Phe-NH2
Species: Homo sapiens
Database: Probes & Drugs

Targets (4):
- CCKAR (cholecystokinin A receptor): cellular pActivity 6.53
- CCKBR (cholecystokinin B receptor): cellular pActivity 7.28
- OPRD1 (opioid receptor delta 1): biochemical pActivity 7.92; cellular pActivity 9.37
- OPRM1 (opioid receptor mu 1): biochemical pActivity 6.38; cellular pActivity 8.15
